negative regulation of lipid storage
Gallus gallus, Gene Ontology annotations

Any process that decreases the rate, frequency or extent of lipid storage. Lipid storage is the accumulation and maintenance in cells or tissues of lipids, compounds soluble in organic solvents but insoluble or sparingly soluble in aqueous solvents. Lipid reserves can be accumulated during early developmental stages for mobilization and utilization at later stages of development.

Identifier: GO:0010888
Parent terms: is a regulation of lipid storage; is a negative regulation of cellular process; is a negative regulation of lipid localization
Regulates: negatively regulates lipid storage
Child terms with annotated genes: negative regulation of cholesterol storage (2)
Aspect: biological process
Evidence codes: IEA electronic annotation

Genes annotated directly (3):
- ITGB3 (integrin subunit beta 3): involved in, IEA
- ABCG1 (ATP binding cassette subfamily G member 1): involved in, IEA
- ITGAV (integrin subunit alpha V): involved in, IEA

Further genes annotated to more specific terms (2):
NR1H3 PPARA
